Organism: Homo sapiens
Source: Harmonizome dataset CCLE Cell Line Gene Mutation Profiles
Set type: cell line
Association: gene-cell line associations by mutation of gene in cell line
Measurement: gene mutation by hybrid capture sequencing

Genes (152):
AAK1, ADAM17, ADAM22, ADAM28, ADAM29, ADAMTS19, ADAMTSL3, AKAP12, ALPK2, ARHGEF7, ARID1A, BCL11A, BLK, BMP4, BRAF, CACNB2, CASP8, CCNB1, CDH2, CDK13, CDK9, CDKN2A, CEP43, CHL1, CLTCL1,
CNTN5, CNTN6, CREBBP, CUBN, CXCL12, CYP24A1, DACH1, DDR2, DNAH8, DYRK1A, DYRK1B, EGFR, EIF2B5, EPHA6, EPS15, FANCM, FAS, FLI1, FLNC, FN1, GLG1, GPR141, GRB2, GRIA3, GRIN2B,
GUCY2C, HNF1A, ID1, IFNG, ILK, INSR, ITGB8, ITPR2, JAK3, KALRN, KDR, KLK7, KMT2A, LATS1, LIMK1, LNX2, LRP1B, LRP6, LRRC7, MAF, MAML2, MAML3, MAP3K1, MAP3K14, MAP3K2,
MAP3K4, MAP3K5, MAP3K9, MAP4K3, MECOM, MLLT6, MMP1, MN1, MTMR11, MUC1, MYLK, NCAM1, NCOA3, NEK5, NLRP3, NOTCH3, NPR1, NR1H2, NR2F1, NTRK3, OBSCN, P2RX7, PAX3, PAX5, PBX1,
PCDH15, PDE4DIP, PDGFRA, PDGFRB, PGR, PIK3CG, PIKFYVE, PLCG2, PMS1, PPM1E, PPP3CB, PRCC, PRKDC, PRP4K, PTEN, PTPRD, RAPGEF2, RASGRF1, RASGRF2, RBM15, RECQL4, RIPK3, ROBO1, ROBO2, ROS1,
RPGRIP1, RPS6KA5, RPS6KA6, SEMA5B, SEPTIN9, SERPINB4, SIK3, SORL1, SPTAN1, STK31, STK38, TAOK1, TCF21, TET1, TLK1, TLR4, TMEM123, TNFRSF11B, TP53, TRIP11, TRPM6, TRPS1, TTBK1, TTN, UNC13C,
VEGFC, YAP1

Set: GCT
A Giant Cell Tumor (GCT) cell line derived from a human fibrous histiocytoma lung metastasis (Experimental Factor Ontology, EFO_0002182)
